Organism: Gallus gallus
Source: miRDB v6.0
Method: targets predicted by MirTarget, scored from 50 to 100; a score above 80 is most likely real

Predicted targets, score 80 to 90 (52):
- ADAMTS17 (ADAM metallopeptidase with thrombospondin type 1 motif 17)
- ARF4 (ADP ribosylation factor 4)
- ATG13 (autophagy related 13)
- C6orf132 (chromosome 6 open reading frame 132)
- CAMK2D (calcium/calmodulin dependent protein kinase II delta)
- CCDC186 (coiled-coil domain containing 186)
- CDH5 (cadherin 5)
- CEBPZ (CCAAT/enhancer binding protein zeta)
- CIMIP1 (ciliary microtubule inner protein 1)
- CLEC3A (C-type lectin domain family 3 member A)
- CPEB1 (cytoplasmic polyadenylation element binding protein 1)
- CSMD2 (CUB and Sushi multiple domains 2)
- CYP1A1 (cytochrome P450, family 1, subfamily A, polypeptide 1)
- DHRS7B (dehydrogenase/reductase 7B)
- DSTN (destrin, actin depolymerizing factor)
- EFCC1 (EF-hand and coiled-coil domain containing 1)
- FAM171B (family with sequence similarity 171 member B)
- FBXO11 (F-box protein 11)
- GAN (gigaxonin)
- GDAP2 (ganglioside induced differentiation associated protein 2)
- GPRC5A (G protein-coupled receptor class C group 5 member A)
- HADHA (hydroxyacyl-CoA dehydrogenase/3-ketoacyl-CoA thiolase/enoyl-CoA hydratase (trifunctional protein), alpha subunit)
- HRH3 (histamine receptor H3)
- IGDCC3 (immunoglobulin superfamily DCC subclass member 3)
- IKZF1 (IKAROS family zinc finger 1)
- IL15RA (interleukin 15 receptor, alpha)
- JAKMIP2 (janus kinase and microtubule interacting protein 2)
- KANSL3 (KAT8 regulatory NSL complex subunit 3)
- KAT14 (lysine acetyltransferase 14)
- KIAA0319L (KIAA0319 like)
- KPNA4 (karyopherin subunit alpha 4)
- LOC107054771 (N-alpha-acetyltransferase 38, NatC auxiliary subunit-like)
- LONRF3 (LON peptidase N-terminal domain and ring finger 3)
- LPO (lactoperoxidase)
- LYPD6 (LY6/PLAUR domain containing 6)
- MAN1A2 (mannosidase alpha class 1A member 2)
- MAP7D1 (MAP7 domain containing 1)
- MGAT5B (alpha-1,6-mannosylglycoprotein 6-beta-N-acetylglucosaminyltransferase B)
- MRPS34 (mitochondrial ribosomal protein S34)
- MYORGL (myogenesis regulating glycosidase like)
- NFASC (neurofascin)
- NPEPL1 (aminopeptidase-like 1)
- NTN4L (netrin-4-like)
- PPM1L (protein phosphatase, Mg2+/Mn2+ dependent 1L)
- PRR15 (proline rich 15)
- RAB22A (RAB22A, member RAS oncogene family)
- RBM14 (RNA binding motif protein 14)
- SH3GLB2 (SH3 domain containing GRB2 like, endophilin B2)
- THOP1 (thimet oligopeptidase 1)
- TNNT3 (troponin T3, fast skeletal type)
- VEPH1 (ventricular zone expressed PH domain containing 1)
- ZCCHC6 (zinc finger CCHC-type containing 6)

Predicted targets, score 90 to 100 (20):
- ALOX5AP (arachidonate 5-lipoxygenase activating protein)
- APCDD1 (APC down-regulated 1)
- C6orf120 (C6orf120 homolog)
- COL20A1 (collagen type XX alpha 1 chain)
- DAGLA (diacylglycerol lipase alpha)
- HCFC2 (host cell factor C2)
- HVCN1 (hydrogen voltage gated channel 1)
- IQCE (IQ motif containing E)
- KCNK9 (potassium two pore domain channel subfamily K member 9)
- KCTD7 (potassium channel tetramerization domain containing 7)
- KPNA3 (karyopherin subunit alpha 3)
- MBNL3 (muscleblind like splicing regulator 3)
- NEURL1 (neuralized E3 ubiquitin protein ligase 1)
- NIPAL4 (NIPA like domain containing 4)
- NT5M (5',3'-nucleotidase, mitochondrial)
- PRSS23 (protease, serine 23)
- RBM3 (RNA binding motif (RNP1, RRM) protein 3)
- RGS8 (regulator of G-protein signaling 8)
- SLC26A9 (solute carrier family 26 member 9)
- TRAF3 (TNF receptor associated factor 3)

Transcript models since retired from RefSeq, score 80 or more (65):
- XM_015290457
- XM_015290449
- XM_015282481
- XM_015287818
- XM_015298908
- XM_015290456
- XM_015290453
- XM_015298912
- XM_015277030
- XM_015287225
- XM_015282273
- XM_015298911
- XM_015281183
- XM_015278246
- XM_015296388
- XM_015291794
- XM_004943553
- XM_015287771
- XM_004943551
- XM_015298909
- XM_015290033
- XM_015280412
- XM_015289870
- XM_015298907
- XM_015282270
- XM_015282276
- XM_015288956
- XM_015278249
- XM_015278253
- XM_414804
- XM_015288648
- XM_015282482
- XM_003642995
- XM_015276104
- XM_015291797
- XM_015282274
- XM_015278255
- XM_015282275
- XM_015289871
- XM_015292499
- XM_015292263
- XM_004947083
- XM_015291057
- XM_015282271
- XM_015290450
- XM_419232
- XM_015278248
- XM_015294047
- XM_015290451
- XM_004943633
- XM_015280413
- XM_015292264
- XM_015291792
- XM_015290455
- XM_015291793
- XM_015298905
- XM_015289244
- XM_015278245
- XM_015298910
- XM_015298904
- XM_015278254
- XM_015275682
- XM_015278247
- XM_015282277
- XM_015287823

microRNA: gga-miR-12280-3p
